Phenotype: decreased circulating glutamine level
Species: Mus musculus
Database: Mouse Genome Informatics, Mammalian Phenotype annotations of single-gene genotypes
Description: reduction in the amount per unit of blood of glutamine, a non-essential alpha-amino acid synthesized from glutamate and ammonia that may become conditionally essential in hypercatabolic states
Identifier: MP:0030710
Synonyms: hypoglutaminaemia; hypoglutaminemia; reduced circulating glutamine level
Parent terms: is a decreased circulating amino acid level; is a decreased glutamine level; is a abnormal circulating glutamine level

Genes whose perturbation gives this phenotype (2):
- Dbt (dihydrolipoamide branched chain transacylase E2): Dbt<tm1Geh>/Dbt<tm1Geh> PMID:16579849
- Slc38a4 (solute carrier family 38, member 4): Slc38a4<em#Smtb>/Slc38a4<+> PMID:31570606; Slc38a4<em#Smtb>/Slc38a4<em#Smtb> PMID:31570606
